Organism: Homo sapiens
Source: Enrichr library DepMap WG CRISPR Screens Sanger CellLines 2019
Set type: genes whose CRISPR knockout reduces the fitness of a cancer cell line
Resource: https://depmap.org/

Genes (178):
ABCD1, ACOX1, ACSL3, ACTB, ACTR3, ARF1, ARHGEF7, ARPC3, ATL2, ATP5MF, BAP1, BBS5, BCAP31, BRAP, BTAF1, BUD13, C19orf53, CDK12, CDK6, CFL1, CFLAR, CMTR1, COIL, COX20, CPSF4,
CRIPTO, CYB5B, CYB5R4, CYFIP1, DAP, DCP2, DDX51, DEFB129, DHX33, DNAAF10, DNAJC11, DOCK5, DPPA3, DROSHA, DSTN, E2F6, EAPP, EDC4, EFR3A, EIF4ENIF1, EXOC2, FAM50A, FAR2, FCGR1A, FOSL1,
FUBP1, GAB4, GABPB1, GLRX, GMNN, GPX4, GSTA5, GYPE, H2BC12, H2BC21, HBS1L, HEPN1, HGS, HMGB1, HNRNPM, HUS1, IGLON5, IMPDH2, INTS10, INTS12, INTS13, INTS15, ISY1-RAB43, IZUMO2, KANSL1,
KCNC3, KLF3, KRAS, KRT81, KRT86, KRTAP5-8, KRTAP9-6, LGALS9, LIMS4, LLPH, MATR3, MBTPS1, MBTPS2, MED1, MED19, METAP2, MRPS12, MSL1, MTMR2, MYH9, NCKAP1, NDC1, NFYB, NIPBL, NOC4L,
NSMCE1, NSMCE2, NSMCE3, NSMCE4A, NUP42, NXF2, PELO, PIK3C3, PIK3R4, PIP5K1A, PKN2, POLR3G, PPP1CA, PPP2R3C, PPP4R2, PRKACA, PRKRA, PRP4K, PSMG1, PTDSS1, PTPA, PTPN20, RAB10, RAB18, RAB6A,
RAP1B, RBM28, REDIC1, RFPL4A, RGS13, RIC1, RNF103-CHMP3, RNF145, RNF4, RPAIN, RPL36AL, RTEL1, RWDD4, SART1, SCAP, SHOC2, SINHCAF, SLF2, SNAP23, SNX13, SREBF1, ST3GAL6, SUCLA2, TAF13, TCEAL7,
TDG, TIMCC, TIPARP, TLK2, TMEM258, TNPO1, TOMM20, TRIM49, TSEN2, TUT7, UBA6, UBE2H, UBE2N, USP36, USP8, UTP23, VCX2, VRK1, WWTR1, YIPF3, YPEL5, ZMAT2, ZNF141, ZNF285, ZNF486,
ZNF574, ZNF706, ZNF98

Gene list: SU.86.86
